Organism: Caenorhabditis elegans
Source: Gene Ontology annotations
Aspect: molecular function
Evidence codes: IBA biological aspect of ancestor; NAS non-traceable author statement

Genes annotated directly (2):
- atg-5 (Autophagy-related protein 5): contributes to, IBA
- lgg-3 (Ubiquitin-like protein atg-12): contributes to, IBA

Complexes and other annotated entities (1):
- ATG12-ATG5 complex: enables, NAS PMID:24185444

GO term: Atg8-family ligase activity
Catalysis of the covalent attachment of the ubiquitin-like protein Atg8 family modifier to phosphatidylethanolamine or phosphatidylserine on a membrane.
Identifier: GO:0019776
Synonyms: APG8 ligase activity; Atg8-like ligase activity
Parent terms: is a ubiquitin-like protein ligase activity
